Organism: Rattus norvegicus
Source: miEAA, miRWalk GO mature

microRNAs (1):
- rno-miR-494-3p

microRNA set: GO0005814 centriole
